# CSNK1G1 (casein kinase 1 gamma 1)

Organism: Homo sapiens
Source: KEA3, PhosphoSitePlus 2021 library
Content: substrates from PhosphoSitePlus

Substrates (3):
LRP6, RELA, APC
